Kinase: MAPK1 (mitogen-activated protein kinase 1)
Species: Homo sapiens
Database: KEA3, PIPs library
Content: binding partners predicted by PIPs

Interacting proteins (131):
CDK2 INSR CBLB PTK7 MAPK10 ITGB2 STAT5B MAPK8IP1 SMAD1 PTPN2 PSMD4 STAT1 MEF2C ACVR1B PPID CALM2 BTAF1 GRB2 RNPS1 RBM10 MDM4 FYN IL6ST MRE11 LIMK1
MYL9 MAPK12 MAP2K1 DUSP2 JUNB STAT3 CRKL SHC3 DUSP14 ASGR2 DUSP21 FGR NRAS TP53 PTEN PDPK1 EEF1G CASR EPB41L3 H1-5 DUSP4 DUSP8 PRKCI GNAI2 SND1
EWSR1 TGFBR1 RAF1 DCC TYK2 HDAC1 SNRPD1 YWHAB SH2B3 SMAD2 GNAI1 SEC31A BRAF DUSP19 DIAPH1 JAK1 HSP90AA1 SGK1 JAK2 CTR9 EHBP1 DUSP16 SVIL EPHA1 SSH1
IKBKE MAPK9 SYMPK MAP2K2 TERF2IP ZAP70 SMAD3 CREBBP GNAI3 UBE2E3 MAPK3 MAP3K7 PARD6A HNRNPK MAPK8 GRIA4 SH3KBP1 EEF1B2 ZFP91 STAT2 UBE4A NAP1L1 DUSP6 DAB1 DUSP18
RBM6 SSH2 STMN2 PDGFRA CCT2 ZFPM1 ZNF267 SNW1 CAMK2A CBL SYK DUSP1 HSPD1 JUN KIT PDGFRB MDGA1 DNM1 RREB1 DUSP10 MAFG SNRK ATR EPOR AKT1
SOS1 NEK3 PSMD11 FXR2 NUP214 STAT5A
